Organism: Homo sapiens
Source: Rat Genome Database disease ontology annotations
Evidence codes: IAGP association of genotype and phenotype

Genes annotated directly (1):
- RAF1 (Raf-1 proto-oncogene, serine/threonine kinase): IAGP from ClinVar PMID:25741868

Disease: trigonitis
Identifier: DOID:13507
Parent terms: is a cystitis
